Organism: Mus musculus
Source: miEAA, GO Annotations indirect mature

microRNAs (133):
- mmu-let-7b-5p
- mmu-miR-105
- mmu-miR-10a-5p
- mmu-miR-10b-5p
- mmu-miR-1190
- mmu-miR-1192
- mmu-miR-1195
- mmu-miR-1199-5p
- mmu-miR-124-3p
- mmu-miR-129-1-3p
- mmu-miR-129-2-3p
- mmu-miR-129-5p
- mmu-miR-136-5p
- mmu-miR-139-5p
- mmu-miR-149-5p
- mmu-miR-150-5p
- mmu-miR-15a-5p
- mmu-miR-181a-5p
- mmu-miR-1896
- mmu-miR-1903
- mmu-miR-190a-5p
- mmu-miR-1928
- mmu-miR-1931
- mmu-miR-1964-5p
- mmu-miR-1971
- mmu-miR-1981-5p
- mmu-miR-203-3p
- mmu-miR-204-5p
- mmu-miR-208a-5p
- mmu-miR-211-5p
- mmu-miR-218-5p
- mmu-miR-221-3p
- mmu-miR-222-3p
- mmu-miR-223-3p
- mmu-miR-24-3p
- mmu-miR-26a-5p
- mmu-miR-291a-3p
- mmu-miR-294-3p
- mmu-miR-295-3p
- mmu-miR-297a-5p
- mmu-miR-297b-3p
- mmu-miR-297b-5p
- mmu-miR-297c-3p
- mmu-miR-297c-5p
- mmu-miR-298-5p
- mmu-miR-301b-3p
- mmu-miR-302a-3p
- mmu-miR-302b-3p
- mmu-miR-302d-3p
- mmu-miR-3064-3p
- mmu-miR-3065-5p
- mmu-miR-3074-2-3p
- mmu-miR-3082-5p
- mmu-miR-3087-3p
- mmu-miR-3089-5p
- mmu-miR-30a-5p
- mmu-miR-30b-5p
- mmu-miR-30c-5p
- mmu-miR-30d-5p
- mmu-miR-30e-5p
- mmu-miR-3105-5p
- mmu-miR-3110-5p
- mmu-miR-324-3p
- mmu-miR-339-5p
- mmu-miR-340-5p
- mmu-miR-342-3p
- mmu-miR-343
- mmu-miR-346-5p
- mmu-miR-3470b
- mmu-miR-3471
- mmu-miR-3473c
- mmu-miR-3473d
- mmu-miR-34b-5p
- mmu-miR-350-3p
- mmu-miR-3572-3p
- mmu-miR-362-5p
- mmu-miR-363-5p
- mmu-miR-376c-3p
- mmu-miR-384-5p
- mmu-miR-3967
- mmu-miR-431-5p
- mmu-miR-448-3p
- mmu-miR-451a
- mmu-miR-466a-3p
- mmu-miR-466d-3p
- mmu-miR-466e-3p
- mmu-miR-466f-3p
- mmu-miR-466l-3p
- mmu-miR-466m-3p
- mmu-miR-466n-3p
- mmu-miR-466o-3p
- mmu-miR-466q
- mmu-miR-467b-3p
- mmu-miR-467c-3p
- mmu-miR-467d-3p
- mmu-miR-467e-3p
- mmu-miR-467f
- mmu-miR-467g
- mmu-miR-495-3p
- mmu-miR-503-5p
- mmu-miR-509-5p
- mmu-miR-5121
- mmu-miR-5125
- mmu-miR-5127
- mmu-miR-5135
- mmu-miR-539-5p
- mmu-miR-541-5p
- mmu-miR-547-3p
- mmu-miR-568
- mmu-miR-665-3p
- mmu-miR-669c-3p
- mmu-miR-669d-5p
- mmu-miR-669e-5p
- mmu-miR-669f-3p
- mmu-miR-669h-3p
- mmu-miR-669i
- mmu-miR-669j
- mmu-miR-669k-3p
- mmu-miR-674-5p
- mmu-miR-693-5p
- mmu-miR-7013-3p
- mmu-miR-706
- mmu-miR-709
- mmu-miR-7217-5p
- mmu-miR-742-3p
- mmu-miR-758-3p
- mmu-miR-759
- mmu-miR-7b-5p
- mmu-miR-804
- mmu-miR-876-5p
- mmu-miR-880-3p
- mmu-miR-883a-5p
- mmu-miR-9-5p

microRNA set: photoreceptor inner segment (GO:0001917)
